# titin binding

Organism: Sus scrofa
Source: Gene Ontology annotations
Aspect: molecular function
Evidence codes: IEA electronic annotation; IPI physical interaction; ISS sequence or structural similarity

Binding to titin, any of a family of giant proteins found in striated and smooth muscle. In striated muscle, single titin molecules span half the sarcomere, with their N- and C-termini in the Z-disc and M-line, respectively.

Genes annotated directly (5):
- ANKRD1 (ankyrin repeat domain 1): enables, IPI with UniProtKB:Q29117 PMID:15698842
- ANKRD23 (ankyrin repeat domain 23): enables, IEA
- CAPN3 (calpain 3): enables, ISS
- OBSCN (obscurin, cytoskeletal calmodulin and titin-interacting RhoGEF): enables, IEA
- TRIM63 (tripartite motif containing 63): enables, IEA

Identifier: GO:0031432
Parent terms: is a cytoskeletal protein binding
